microRNA set: extrinsic component of neuronal dense core vesicle membrane (GO:0098674)
Species: Homo sapiens
Database: miEAA, GO Annotations indirect mature

microRNAs (9):
- hsa-miR-149-5p
- hsa-miR-15a-5p
- hsa-miR-17-5p
- hsa-miR-423-3p
- hsa-miR-423-5p
- hsa-miR-493-3p
- hsa-miR-652-3p
- hsa-miR-9-5p
- hsa-miR-92a-3p
